Organism: Macaca mulatta
Source: Gene Ontology annotations
Aspect: molecular function
Evidence codes: IBA biological aspect of ancestor; IEA electronic annotation

Genes annotated directly (3):
- ACVR1C (activin A receptor type 1C): enables, IEA
- CFC1 (cryptic, EGF-CFC family member 1): enables, IBA
- CRIPTO (cripto, EGF-CFC family member): enables, IBA; IEA

GO term: nodal binding
Binding to a nodal protein, a member of the transforming growth factor-beta superfamily.
Identifier: GO:0038100
Parent terms: is a protein binding
